microRNA set: negative regulation of chromosome condensation (GO:1902340)
Species: Mus musculus
Database: miEAA, GO Annotations indirect mature

microRNAs (1):
- mmu-miR-192-5p
